Gene list: plasma membrane (part 2 of 2)
Species: Homo sapiens
Database: Harmonizome dataset GO Cellular Component Annotations 2015
Description: The membrane surrounding a cell that separates the cell from its external environment. It consists of a phospholipid bilayer and associated proteins. (Gene Ontology, GO_0005886)
Link: http://amigo.geneontology.org/amigo/term/GO:0005886
Set type: cellular component

Genes, continued:
GPR68, PLEKHG5, SELE, SLC29A4, AIP, DVL2, GNAI3, LORICRIN, CNP, IFNAR1, DAGLA, PLCH1, ADRA2A, ALPG, KCNA7, GPC6, PSD, CLN3, GPAM, SDCBP2, P2RX4, SLC8B1, PPP6R3, PTPN13, GRIK3,
RALGAPA2, PIGY, OR13H1, PDCD1LG2, SLC8A2, ATP1A4, TRPM3, SLC67A1, ATP2B3, TBC1D30, ALOX12, GAD1, SOD1, ENTPD3, ANKRD13A, C4BPB, OR5M3, OR6C68, CLEC5A, VEZT, SFRP1, CACNA1S, TCIRG1, PLG, PLA2G3,
RHOT2, MYO16, CLDN10, OR1B1, CD1A, ATP1B3, KIR3DL2, RIMS1, MIB1, HAUS7, FASLG, QSOX2, TREM2, TSPAN2, CLDN8, KCNK16, CDK14, PHLDA3, NCAM1, FCER2, OR52W1, GDF5, NMT1, SYT17, SLC16A9,
IL20RA, ICAM3, ADCY10, LILRB4, OR1M1, LCK, MYH9, MCMBP, OR51D1, BNC2, CHRNA3, EGFR, KCNK7, SNX20, KCNU1, SLC6A4, FHL1, GDPD2, PALS1, DOC2B, IRAK4, LPP, PRC1, PALM3, CD109,
SLC24A3, CD46, CPLX3, SLC28A2, SLC30A10, ATP12A, VNN3P, GRB7, SMPD3, WNT5B, SPIRE1, MMP25, DISP2, MYH10, CAPS, OR5T3, PROS1, PKN1, NSF, KLRG1, SLC18A2, ADRA2C, MLKL, USP21, OXER1,
SLC22A4, WASL, SLC1A5, GNG2, PCDH11Y, PPP1CA, DEF6, SERBP1, WNT1, ASAP2, GPR143, RAB17, RAB9A, EFNA1, SLC2A4, ADRA1D, IZUMO1, CLDN25, NOSTRIN, GABRB2, GPR82, SLC50A1, GP1BA, CD68, TNFSF15,
OR6P1, ITM2C, DUOXA1, GPR33, PRKD1, CALN1, F8, EVPL, WNT4, PANX3, CSF2RA, CCDC8, BEST3, SEMA7A, TAS1R1, PIGR, ATP10A, PI4KA, PTPRT, GRIA4, REN, MYLIP, SLC4A7, EHD3, OR8H1,
VSTM4, BTN3A1, TPCN2, SLC5A10, CD9, RAC2, PRKCE, CSMD2, CHRNA2, PLEKHH2, RASA4, HTR3B, OCRL, PRCP, OR52E8, GPR4, TCHP, FANCI, ARID2, STAB1, MAS1L, GPC1, SLMAP, HLA-DRB5, CA12,
NECTIN4, SLC7A2, GNG10, HCN3, PCDHGB5, RAB20, SMO, AMER1, CACNA1D, GRIK4, WLS, SLC52A3, KCNS2, CDH26, TGM1, TAS2R39, MDGA2, SLCO1C1, SUSD2, OR51A4, ARC, CSTA, MC2R, BTLA, FMN1,
TREH, CD82, RAB5A, ADGRF4, CHRNA5, RASAL1, TCAF2, SLCO1B3, OR1N1, PIGU, WNT3, LY86, KCNB2, SLC41A3, EXOC4, ANO8, ATP5PO, UPK1A, SYT8, GNB3, PTOV1, TTYH2, CD99, TECTA, SLC41A2,
RGS21, LRP8, PLXDC1, SLC26A6, THY1, RAP1A, PHKA2, CAV2, POPDC1, PNPLA2, HTR6, OR14I1, PARD6A, PLB1, OR4S1, FAM168B, PLPP3, GPR173, PMEL, ATP11C, FRAS1, ATP8A2, ANKRD27, ZC3H12A, GPR45,
NOS1AP, OR51G2, GPR160, GLDN, ADAM12, PKP2, NAIF1, ITGA2, MAGI2, F2R, HRH4, PCDHB4, NEURL1, SLC44A1, HCN1, GABBR2, LY96, ITIH4, ARRB2, SIT1, OR52N5, OR51A2, STAU1, IKZF3, IL20RB,
CCR8, CCR10, SLC47A1, RHOQ, KCNG1, DYNAP, CD47, SHANK1, FNDC4, REM2, SLC2A3, ITGB1BP1, TRPV5, RHBDL2, OR4N2, PCDH17, LRRC8C, ALDH3A1, OR9A2, LIG4, SLC13A1, ENPP2, ACTG1, AOC2, GFRA3,
SELENOK, EDNRB, KEL, OR5AK2, RAMP1, ACKR5, LMBR1L, ETNK1, OR4L1, IZUMO3, PPIP5K1, SLC11A2, OR10A3, OR9A4, OR8J1, DOK7, CD38, OR13C2, SSTR1, RAB8A, TAS2R5, RAB40B, DMTN, OR11H4, NCSTN,
AMER2, PCDHGA3, FKRP, HDAC3, MUC15, OR5A2, XPC, HTR3D, RAP2A, SLC2A12, GPBP1, IDE, CPE, CDK16, TAS2R8, CD1B, GAPT, SMAD7, ENTPD2, VAV3, AVPR2, AQP1, SMURF2, RIMBP2, MAST1,
KCNJ2, SLC6A9, ASIC5, PPP1R9B, GSK3B, DCHS2, TMEM25, MAP2K1, SLC14A2, IGSF9B, ANKH, UNC5C, OR2S2, LMBRD1, DLG3, PMP22, PCDHGA9, PECAM1, SEZ6, CRIM1, GPM6A, OR2D2, GNB1, LAIR1, LGALS3,
CD55, ASAH2, PTPRCAP, MC4R, C1QBP, KCNK9, GNAI2, LAX1, OR51I1, ITGA5, KIRREL2, LITAF, CA14, PTGER3, TNFRSF1B, GPR31, CLRN1, OR2F1, SLC22A16, LPAR4, SURF2, SCN3A, LRBA, ITPRIP, ENOX1,
RAP2C, SP3, SYTL1, SDC1, NRROS, ADAM20, BDKRB2, ANK1, SELPLG, PARP14, WNT7B, NAE1, PACSIN1, RHOT1, ADD3, CLDN11, LGR6, TMIGD2, COL6A2, ICAM4, DGKK, IL2RA, ABCB11, MPZ, SYT16,
CCNY, SLC6A7, EXOC2, BST1, OR2A4, IFITM1, PRKACB, STAP2, CDC42EP2, GPR179, ACTN1, HAS3, KDR, PKD1L3, SLC44A4, CHRM4, RAB33A, OR51I2, GPR101, CASP3, MSN, IRS4, AOC3, SGMS1, PCDHGB6,
DNAJC5, TMEM192, KCNQ3, CD1C, AGPAT3, OR10G4, CELSR1, STK32A, OR4F21, FAT4, CFC1, MLNR, SLC9A4, ANO7, NIBAN1, KCND3, CNTN1, TMEM150A, OR5B21, ATP9A, HPN, KCNN2, CABP2, CLMP, CACNA1A,
GFRA2, OR52A5, PDYN, ICOS, CCN2, OR6Y1, PPP3CA, SLCO2B1, SORBS1, ABCC5, SLC6A2, NFATC2, SPRY2, CD40LG, SLC17A7, XRN1, TGOLN2, JPH1, NT5E, SV2C, AXIN2, OR3A2, CD101, JAM3, OR8U3,
TAAR9, LGR5, GALR1, SCN11A, VPS4A, PCDH20, PTGDR2, CDH23, ADTRP, SLC4A1, ITGA8, TRPM6, ARHGAP1, PRKAR1B, OR5AP2, KRT5, OR4A47, SH3GL2, ALPP, SMIM10, SLC5A2, TRPV2, QRFPR, SETDB1, ADRA1A,
CD24, PTH1R, GPBAR1, BACE1, VNN1, SLC2A7, SYT13, HTR2A, SLC27A6, CRLF3, CDH22, DNAAF1, ANO2, CDH20, RAMP2, PLP1, USP6, CRTAM, OR51B4, ITGAM, GNAL, GNAQ, SLC9B1, FCER1A, ATP10D,
TRPA1, CHRND, JOSD1, CNTN6, SLC13A3, GNG13, TC2N, ANO10, CRIPTO, SLCO2A1, TRIM72, ADGRF3, CEACAM6, KCNJ10, CARD14, GPR37, SLC9A1, HTR1E, AKT1, ROCK1, SLC6A1, PCDHA13, JAM2, AAMP, OR10AG1,
HMMR, GLG1, AKTIP, MSMO1, GPC4, ARL6, TAS2R38, CDH5, UNC79, RASGRF2, CRYAB, SLC7A11, NPY1R, SLC10A2, HTR2C, ADORA1, P2RY10, CNR1, CUL4B, PRTN3, NPBWR1, APLNR, CNNM4, MPHOSPH9, XKR8,
ITGB2, OR4F6, GSTP1, KCNH6, PCDHA9, RHOB, NOS3, NTRK1, SLC34A1, OR2L8, TFRC, OR12D2, SLC1A1, APOE, CAMK2G, NRP2, PCDHB10, KCNMB4, HTR1F, ADAM17, CLDN24, OR2G2, CLDN6, ACE2, CSF1,
KCNJ3, SEMA4F, SYMPK, RAF1, OR4B1, CCRL2, TMEM100, GABARAP, APOA1, CDSN, TPCN1, NEDD4, CLDN5, CHRNE, EPB41L5, OR1E1, RIT2, OR2AE1, SCRIB, CD99L2, CACNA1H, CHRNA6, CYBA, FGF13, TMPRSS5,
PTCH1, TSPAN33, PLXNB1, STX1B, ARF5, NCK1, OR4F5, IRS2, CIB1, OR5M1, RAB3D, GRM6, GRM2, PRAME, SPRR1A, PIK3C2G, RIC8A, SLC38A5, TNFSF14, SPART, IRAK1, PANX2, KRAS, RAB15, SLC6A14,
SLC24A1, GPC5, ITGA1, SEMA5A, ABCG1, FAP, CORO1C, NMUR2, CTNND1, GPR148, CLCN3, MARK1, NPFFR2, MRGPRD, USP14, SLCO6A1, GRIP2, ASTL, OR1L8, ANKRD11, RAPGEF2, CIT, OR10S1, KCNA2, MDM2,
OR4C12, IVL, IGFLR1, OR10W1, OR2Y1, TTYH1, NPHS1, CAPN1, FPR2, MRAS, RALGPS2, NRXN1, ATP8B2, SH3TC2, KLRC2, HLA-DQA2, PRKCQ, TP53I13, KCNB1, KCNA6, MIP, LRP6, CCR7, SYTL5, LIMS1,
IL22RA1, NEU3, SIRT2, VANGL2, DOK3, TMEM266, SLC24A2, OR7G1, OR2T35, ACKR2, KLRB1, AP2A1, SLC26A7, ARRDC4, CLEC12A, CDH15, OR3A1, SLC1A4, SLC18A3, SPRR2F, DPEP1, ACTB, LOC101060376, LYPD6B, KITLG,
PRKG1, C3AR1, PLCE1, CEP89, SMPD1, PTPN12, LRRC8E, MAGED1, LYN, ATP11B, LIME1, ADCY5, SELENOS, KISS1R, KIF18B, SLC7A7, SEMA6A, KLHL41, SPAM1, SLC7A8, CATSPER3, SEMA6C, GPI, GABRG3, CCR4,
PRKCB, OR52B4, RAB3GAP2, PCDHA12, CXCR1, LSP1, EXOC8, HSPD1, SNAP29, ITGA11, RHOD, MAP4, GPR153, SLC1A3, DGKG, PILRA, IZUMO1R, NOD2, AKT3, TAS2R60, NUMB, APOLD1, CBL, PCDHGB2, APBB1,
SLC46A2, CACNB2, ARAP3, SLC12A9, SLC24A4, MERTK, OR52E6, CCDC124, ABCC11, TNF, FXYD7, BTC, HSPA8, EHD2, KRT8, SLC38A2, SLC2A11, CHRM2, F2RL3, OR51F2, KIR2DL4, GFRA4, OR51B6, GNB4, RANGRF,
WNT5A, CX3CR1, STAT3, OR10J5, ADGRE2, FLNC, ATP6V0A1, ANOS1, KL, CHRNG, BAMBI, VN1R2, GPR139, OR2T4, OR6B1, PSEN2, ERCC6L, RNPEP, ADCY7, P2RY8, VCL, RHOF, GSG1L, APH1A, CD70,
ARL4D, PIK3CD, RGS4, OR2M5, GRK2, SLC44A5, WDPCP, NRG2, EPHA4, OR14A16, GAB2, RAB3B, MCC, USH1C, APBA2, APLP1, SNTG2, PCDH8, SAMHD1, HEPH, CPAMD8, ALG10B, SYT6, OR9Q1, RAET1E,
SPRR2A, EPHA8, AHNAK, CDK5R1, SLC22A2, RGS1, EFNB3, RASSF1, MBP, SLC5A5, CSNK1D, SLC51A, PCDHGA2, SIGLEC15, SULF2, MCAM, IL10RA, SLC29A1, C2CD4B, OR13D1, CHRNA9, SLC46A1, DGKI, TRO, TGFB3,
OR8K1, KCNJ9, FRMD6, LOC102723859, COL23A1, GYPE, HTR1B, HCRTR1, RASL10B, B2M, RXFP3, ABCC4, SUCLG2, PLSCR1, SLC5A1, GAPDH, BSND, OR4F4, AMN, ATP6V0A2, CR2, YIPF4, GPC3, ABCB4, JUP,
OPCML, FXYD3, TAS2R20, GABRA4, SLC22A1, SH3D19, ALOX15, LY6H, LRP5, OR52B2, CHL1, RGS17, AP2M1, CLEC10A, SECTM1, PTGER4, DNAL4, RASA4B, AGTR2, DTNBP1, SNX4, TNS2, OR6C1, OR1S1, GLP2R,
LNPEP, CCR6, SLC39A2, EPB42, ANTXR1, NTN4, SLC39A6, EMCN, TGFBR1, OR52R1, MSH6, RPSA, DRD2, RELT, ADGRA2, RASGRP4, BRAF, NLRP6, SMAGP, VASP, YWHAH, LAMA2, TTC17, NPC1L1, PCDH19,
PCDH10, KCNH8, PANX1, CDAN1, SLC12A6, OR5D18, NPR2, GPR27, NISCH, TRH, DAG1, OR10Q1, ENPP6, OR2M2, OR10A2, SLC5A9, ACKR1, CD3E, PRSS27, ARRDC2, EPHA2, ADCY2, OR51M1, SLC15A1, PRSS12,
TMEM127, CLCNKB, IL5RA, EFEMP2, ADGRB2, PARK7, OR5AC2, OR4A16, OR4F17, SLC16A14, CD209, SYT14, SLC8A1, OR4D11, AMIGO2, ARAP1, PCDHB5, SLC4A2, ATP1A3, SLC5A8, SYT12, CLCA2, FCRL2, RPS27A, ADGRE3,
SLC16A7, SORT1, MAF1, CHRM3, VNN2, NMT2, MYMK, MGLL, CDK5R2, CLCA4, PVR, SCTR, PLCL1, EPHB2, CNR2, DAAM1, CDH3, ATP7A, TRPM1, ZNF185, ZMYND19, CAVIN1, CCR9, OR2A14, SPARC,
LRRK2, PALS2, ABCC8, PPP2CA, OR11H12, PLP2, CAT, DAB2, PTPRC, ENO1, GJA1, OR6C65, ENPP7, TGFBI, TNFRSF8, L1CAM, SH2B2, ZBTB16, CHD9, AQP4, KCNMB2, LGALS4, PLCG1, KCNC2, RAET1L,
AQP7, LIMS2, C4BPA, OR10J3, DDR1, RIT1, USP4, KCNMB3, OR52I1, ADRA1B, GJD2, STS, CLTA, MET, RGMB, RIN1, UPF3A, FGFR3, HLA-F, TSPAN14, SCNN1G, NOTCH1, HMOX2, PAWR, JAG2,
OR10G3, TULP1, SEMA6D, TNFRSF12A, ENTPD8, KCNS3, PREX2, STX7, DIRAS3, PSMA4, OSBPL6, AQP8, GRM8, OR2C1, OR5L2, MUC16, CAP2, NUBP1, MAS1, BLNK, CATSPER4, PKP3, CASK, DSCAM, PLCD1,
GHRHR, IRS1, RABEPK, RGS20, OR5K2, GAS1, EPB41, FLVCR1, EXOC7, TRPC4AP, EDA, CORO1A, HTR3E, OR2B2, RHOA, F2RL2, JAG1, SLC26A8, MRGPRX3, SLC67A2, OR7A10, EQTN, CST6, FPR3, TRIP6,
HLA-E, OR4X2, CD320, CEMIP, DCHS1, PRKCH, GAD2, FANCG, SLC26A11, SLC38A4, ANKRD13D, LDLRAD3, CD3D, KIR3DS1, OR2J3, TSPAN5, OR5H1, PIK3CA, XKR3, PAQR7, PTPRJ, OR10P1, DSC1, MS4A2, DDX50,
SEZ6L2, CACNA1E, CLDN22, SLC16A3, MRGPRE, OR1J4, SLC2A1, APH1B, RAB26, MC3R, ITCH, GPM6B, SDC3, COMT, ILK, SSTR2, SKAP2, CYTH3, OR4A15, MRAP, ABR, PARD3, NSFL1C, PROKR1, NPSR1,
KCNJ8, CDC42EP4, CELSR2, VAMP2, UBC, TPO, COPB1, PIK3CB, CYTH4, GPR152, OR7C2, GNA15, ADAM30, ARL4C, HRH1, OR5AN1, VPS28, SNAP25, AFDN, SLCO5A1, PDE6A, ADAM21, TLR10, MARCKSL1, CLEC4F,
SLC15A2, C3, SLC43A2, F3, PLCD3, GABRB1, MARK2, OR4C6, HCN4, TESC, KMT2E, ADRA2B, ARHGEF28, IFNGR2, EEF2, GPRC5A, ITGA10, P2RY12, ADAP2, GNGT1, ATP11A, CDH10, OR13G1, OR2AK2, OR13C8,
CD300LD, IL1RN, ANXA4, HLA-G, F2RL1, OR5W2, GRIK1, MAG, WWP1, JPH4, UNC80, GNA14, CRHR1, KLKB1, PCDHGA10, COG3, IFI6, KCNN1, PLPP5, ADORA2A, OR5D16, ADAM8, SLC31A1, OR10X1, RGS9,
BCL10, EPHB3, OR2M3, IL13RA1, C9, IGDCC4, SLC6A19, CFAP410, RABAC1, CDC42EP3, SELL, OR5D14, OR4C46, KCND2, PIK3IP1, ADCYAP1R1, SRPK1, GNG5, CROCC, ABCA7, PIP4K2A, SLC38A3, LYPD4, RGS12, RIC8B,
TECTB, L3MBTL1, PKDREJ, OR56A1, TM7SF3, PALLD, OR10J1, OR1G1, EHD4, SLC11A1, PIM1, OR2T33, NPHS2, OR4D2, SLC36A1, VIM, PAQR8, FNBP1L, THSD7A, DLG1, LPXN, OR5H2, GLE1, PIK3R1, ESR1,
KCNA4, ARHGEF1, KCNH4, SLC39A12, OR2L5, UNC13B, CATSPERB, TDG, NPY5R, SCARB1, LILRA3, TJAP1, KATNA1, OR52N4, GRB14, CDHR4, DES, PRF1, MPIG6B, SMPD2, SLC27A4, OR2G3, NOTCH4, PKD2L1, SLC4A10,
KCNQ2, LDLR, CHRNA1, EFNB1, KIR2DS4, HOMER2, IGF1R, NPY2R, AMIGO1, PHLDB2, SYT3, SLC12A1, AXL, TNFRSF17, C5AR1, OR7A5, KCNJ15, CDH13, BFSP1, SEPTIN5, JMJD6, TBC1D10B, SGCG, SLC71A2, KCNMA1,
OLFM4, KIR3DL3, LANCL2, CLDN23, CD44, IYD, PCDHA1, RHO, CAV3, TENM1, CRIPAK, OR51E1, OR8K3, SPRED2, KIRREL1, VN1R4, FCGR1BP, HDAC11, VSIG1, KNG1, OR2L13, RAB40A, SERINC3, S100A8, UBAC1,
LRRC8D, GSN, ENO3, TRPM8, OR8B4, TNFRSF21, CLEC12B, RILPL1, CLDN4, BAIAP2L2, P2RY6, HPSE2, TBC1D10C, ITPR3, EMP3, CDHR3, OR52E2, KCNQ1, EPHB1, P2RX7, NEDD1, LAMP2, PCDHGA7, GNB5, APOB,
CHRNA4, GPR183, SLC6A8, OR8D2, ANXA2, FZD8, BASP1, CUL5, PDGFRB, EBI3, CSMD3, NCAM2, KCNK13, CNTNAP3, CDH2, GALR3, PHLDA1, GCC1, CXADR, RRP8, UNC13C, ITGB7, JPH3, OR10G8, CHRNB3,
SLC2A13, GNB2, RRAS2, KCNN4, INPP5K, OR2T8, MCOLN2, CLCNKA, NKD1, NFE2L2, OR1N2, UTRN, OR13C5, BRS3, BEST4, CXCR6, DDI2, PDGFRA, SERPINE1, CD14, HLA-DPA1, TRPV6, PRKACA, ADAM10, CLDN2,
CD86, SHC1, EIF2B1, SLC35G2, SYT4, ATP4A, SORBS2, DNAJB4, ULBP1, TRAF6, CACNG8, FMNL1, ATP2B4, RFTN1, P4HB, PLSCR2, RNF34, OR2T3, MDGA1, SLC17A1, CD96, GAP43, NRAS, SLC22A3, F11R,
PCDHGB7, KCNJ1, OR7G3, AKT2, SLC4A3, WWOX, RAB11A, LPL, FGFRL1, OR5M10, IHH, PCDH7, RHOU, SLC30A1, SLC16A1, OR2AT4, HSPA5, OR5AR1, OR4K14, ITGB8, OR2V1, PLA2R1, ADIPOR1, OR6K3, SLC1A7,
CD59, PHKA1, PTAFR, SNCA, SLC27A1, SPRR2D, CNKSR1, GNA13, TRPM5, CSK, TJP1, GNAZ, RAB19, PTP4A2, CD7, SYT1, TULP3, ATP6V1H, POLE, PRKCA, GPRIN1, KCNK6, COL6A3, KCNJ16, ADI1,
IL6ST, HRNR, KCNC4, RHBDF2, NCS1, PROM1, SLC51B, CXCR3, RXFP2, LCT, SUCNR1, KCNE2, MYO10, OR9G4, SIGLEC10, SLC22A7, AQP11, SYK, SIGLEC1, OR1L6, GRB10, FYN, APOBR, SSH1, RFTN2,
COBL, OR2C3, IL1RAP, GPD1L, OGT, DSP, UBR2, CD53, PDE6C, OR2L3, OR4C11, CRK, OR7A17, OR11L1, PLXNA2, SLC4A5, VPS37B, ADGRF2P, GFRAL, RASL10A, OR52B6, ESYT1, OR5B2, DYNLL1, STAMBP,
SERPINB2, OR8B2, CORO1B, CDH19, RGS16, PCDHGA11, TAS2R43, OPN4, DNM2, PPP3CB, ESAM, MMP14, ADAM7, SNAP23, ARRDC1, FCGR3A, ZDHHC21, SLC9C1, PARVG, ROBO1, TRPC5, ART4, AK1, PCDHGC5, PDE6B,
MACF1, SLC2A5, CLASP2, ARF1, CSF1R, FNBP1, ADD2, RASD2, LRRC8A, CRB3, OR4N5, LSAMP, OR2T11, OSBPL3, F12, OR5J2, KCNAB2, GRIN2D, TBXA2R, OR1A2, PGM5, EGF, RAB38, GCGR, RAB9B,
RAB29, AFAP1L2, STX4, RAB40C, SGK1, SHC3, CDH7, CTSZ, SRA1, AP2S1, TAS2R31, LPAR1, ARL4A, AGRN, MYO1B, DENND4C, LPAR5, KAZN, TSPAN4, HCST, OR5P3, KIRREL3, TAS2R3, CNGA1, FGB,
ADGRG3, CHIC1, ADRB3, OR56B1, EPHA5, MYO1G, ANKRD13B, VAMP3, GPR157, RGS3, STAB2, LAMTOR1, SLIT2, OR2T27, OR5M8, AP2A2, EXOC6, OR8A1, F2, FGFR4, CAMKV, SVIL, GABRG2, IPCEF1, TRPC7,
CALD1, CDHR5, AQP3, CHRNB4, NET1, DIRAS1, GYPA, MISP, PPL, RCCD1, OR6X1, MARCO, GRIP1, PLEKHO1, GBA2, ERBIN, APC, MMP16, FFAR3, FRS3, RAMP3, NEO1, ITGA9, SCN1A, HCAR3,
NOTCH2, LTB4R, DNAAF4, SHANK3, SLC4A1AP, HLA-DQB2, GCSAM, TMED10, LY6D, HRG, PTK2, CATIP, MALT1, CAMK2D, CNST, KCNK4, ALOX15B, CD300LB, KCNV1, ATP5F1A, GNAI1, MARCKS, LCE1D, TJP2, GNG11,
SLC7A6, XRCC5, TAS1R3, SPTBN4, GRM7, CD300E, MICB, FZD6, EFNA2, PRRT2, FGF6, SLC40A1, WNT6, CUBN, IFITM2, ERBB3, AMBP, STK17B, OR6K6, PROKR2, SGIP1, ENPP1, ORC2, OR13F1, PLCH2,
NLGN4X, PPIL2, CDH17, GPRC5D, PTP4A3, RAB18, FGG, TSHR, IGSF11, ADGRL1, PLSCR4, FCHO2, LIN7C, RTP2, VAMP5, ADCY9, TLR1, OMG, KCNJ11, DNER, PAK1IP1, OR52H1, CRCP, OR1D5, SLC5A7,
P2RY11, OR14J1, MTNR1A, GP1BB, PDZK1, PREX1, GPR150, HLA-DRB1, BMPR2, ERLIN2, PCDHB14, GPC2, IGSF8, GPR146
